GO term: negative regulation of regulated secretory pathway
Species: Mus musculus
Database: Gene Ontology annotations
Description: Any process that stops, prevents or reduces the frequency, rate or extent of regulated secretory pathway.
Identifier: GO:1903306
Synonyms: down regulation of regulated secretory pathway; down-regulation of regulated secretory pathway; downregulation of regulated secretory pathway
Parent terms: is a negative regulation of exocytosis; is a regulation of regulated secretory pathway
Regulates: negatively regulates regulated exocytosis
Child terms with annotated genes: negative regulation of leukocyte degranulation (13); negative regulation of calcium ion-dependent exocytosis (11); negative regulation of synaptic vesicle exocytosis (6)
Aspect: biological process
Evidence codes: ISO sequence orthology

Genes annotated directly (1):
- Septin5 (septin 5): involved in, ISO

Further genes annotated to more specific terms (27):
Abr Adra2a Bcr Braf Cbarp Ccr2 Cd300a Cd84 Cdk5 Ceacam1 Fmr1 Foxf1 Gnai2 Hmox1 Il13ra2 Lgals9 Nckap1l Notch1 Pou5f1 Rabgef1 Rap1a Rap1b Rest Spi1 Stxbp3
Syt4 Trim9
